# Dilated cardiomyopathy

Organism: Homo sapiens
Source: miEAA, MNDR precursor

microRNAs (163):
hsa-mir-548a-1, hsa-mir-142, hsa-mir-1-1, hsa-mir-509-2, hsa-mir-101-2, hsa-mir-155, hsa-mir-320c-1, hsa-mir-26a-2, hsa-mir-129-1, hsa-mir-138-2, hsa-mir-512-2, hsa-mir-9-3, hsa-let-7b, hsa-mir-526a-2, hsa-mir-30c-2, hsa-mir-548a-2, hsa-mir-153-1, hsa-mir-133a-2, hsa-mir-210, hsa-mir-320b-1, hsa-mir-450a-1, hsa-mir-153-2, hsa-mir-20b, hsa-let-7c, hsa-mir-378d-1,
hsa-mir-218-1, hsa-mir-125b-2, hsa-mir-1302-8, hsa-let-7e, hsa-mir-376a-2, hsa-let-7a-2, hsa-mir-9-1, hsa-mir-550b-2, hsa-mir-548d-1, hsa-mir-494, hsa-mir-24-1, hsa-mir-519a-2, hsa-mir-3130-2, hsa-mir-1233-1, hsa-mir-548d-2, hsa-mir-101-1, hsa-mir-1233-2, hsa-mir-550a-2, hsa-mir-1302-4, hsa-mir-320c-2, hsa-mir-126, hsa-mir-521-1, hsa-mir-3179-3, hsa-mir-320d-1, hsa-mir-1285-1,
hsa-mir-30c-1, hsa-let-7i, hsa-mir-128-2, hsa-mir-423, hsa-mir-521-2, hsa-mir-124-1, hsa-mir-26a-1, hsa-mir-135a-1, hsa-mir-451a, hsa-mir-181b-2, hsa-mir-92a-2, hsa-mir-548a-3, hsa-mir-513a-1, hsa-mir-432, hsa-mir-7-1, hsa-mir-194-2, hsa-mir-124-3, hsa-mir-103b-2, hsa-mir-106a, hsa-mir-129-2, hsa-mir-1302-5, hsa-mir-499a, hsa-mir-199a-2, hsa-let-7d, hsa-mir-19a,
hsa-mir-516a-1, hsa-mir-194-1, hsa-mir-526a-1, hsa-mir-1302-3, hsa-mir-125b-1, hsa-mir-1-2, hsa-mir-550a-3, hsa-mir-16-2, hsa-mir-509-3, hsa-mir-518a-2, hsa-mir-381, hsa-let-7f-1, hsa-mir-516a-2, hsa-mir-941-3, hsa-mir-128-1, hsa-mir-103b-1, hsa-mir-7-3, hsa-mir-1302-7, hsa-mir-21, hsa-mir-329-1, hsa-mir-512-1, hsa-mir-19b-2, hsa-mir-365a, hsa-mir-636, hsa-mir-376a-1,
hsa-mir-519a-1, hsa-mir-373, hsa-mir-1302-2, hsa-mir-514a-3, hsa-mir-320d-2, hsa-mir-3130-1, hsa-mir-941-4, hsa-mir-514a-1, hsa-mir-520c, hsa-mir-103a-2, hsa-mir-548c, hsa-mir-518a-1, hsa-mir-378d-2, hsa-mir-105-2, hsa-mir-218-2, hsa-mir-9-2, hsa-mir-135a-2, hsa-mir-208a, hsa-mir-340, hsa-mir-181a-1, hsa-mir-3179-1, hsa-mir-550a-1, hsa-mir-1302-6, hsa-let-7a-1, hsa-mir-124-2,
hsa-let-7f-2, hsa-mir-196a-1, hsa-mir-7-2, hsa-mir-138-1, hsa-mir-105-1, hsa-mir-515-2, hsa-mir-1285-2, hsa-mir-372, hsa-mir-20a, hsa-mir-320b-2, hsa-mir-515-1, hsa-mir-329-2, hsa-mir-516b-1, hsa-mir-106b, hsa-mir-181a-2, hsa-mir-509-1, hsa-let-7a-3, hsa-mir-29b-2, hsa-mir-382, hsa-mir-550b-1, hsa-mir-941-1, hsa-mir-513a-2, hsa-mir-19b-1, hsa-mir-429, hsa-mir-377,
hsa-mir-514a-2, hsa-mir-525, hsa-mir-367, hsa-mir-516b-2, hsa-let-7g, hsa-mir-1302-1, hsa-mir-3179-2, hsa-mir-29b-1, hsa-mir-450a-2, hsa-mir-24-2, hsa-mir-199a-1, hsa-mir-424, hsa-mir-16-1
